# phospholipid scramblase activity (GO:0017128)

Organism: Caenorhabditis elegans
Source: WormEnrichr library GO Molecular Function AutoRIF Predicted zscore
Set type: genes predicted for the term from their co-expression with genes already linked to it

Genes (200):
sma-10, Y32F6A.5, gon-2, ipla-7, unk-1, F13D2.1, T19D12.6, egl-10, vhp-1, pfas-1, C31H5.6, pes-7, asp-6, lec-5, mct-4, pgp-3, H34I24.2, tax-6, tyr-6, ifb-2, ifo-1, egl-8, Y32F6A.4, C44H9.5, Y16B4A.2,
elo-3, nrfl-1, nhr-27, ctsa-1.1, T19D12.2, Y54F10AM.8, rig-6, kola-5, vha-6, C05D2.8, C18B2.5, ketn-1, nhl-1, dec-7, scav-1, R09H10.5, pcp-3, dhs-3, mbl-1, kola-2, T21C9.6, C05D12.3, F35C11.4, ptr-8, drh-2,
hxk-2, strt-10, asp-5, mans-2, nhx-8, hrg-11.4, cah-3, clp-4, F55H12.3, C38H2.2, spig-11, nlp-16, ctsa-3.1, cyp-33C7, tdo-2, F46H5.7, math-26, bar-1, ads-1, nep-2, acs-5, AC3.5, kcc-1, nkb-1, bas-1,
fat-3, tep-1, C01B10.3, ceh-18, F40F8.5, eps-8, F56F10.1, catp-7, fard-1, pcp-1, acl-7, erm-1, ncr-1, atn-1, K04A8.1, glt-1, C49A9.2, F19C7.2, hlh-11, vha-16, dhcr-24, clh-1, ifb-1, plc-2, klf-1,
ges-1, C23H3.2, C18B2.4, srdh-1, hpo-34, hrg-11.2, cpz-2, exc-15, itr-1, adah-1, hum-8, ptr-21, Y43C5A.2, cpna-1, xdh-1, cest-4, itx-1, gas-1, F54D5.3, hrg-11.3, rpl-7, csq-1, ipgm-1, ZK121.2, pept-3,
him-4, kola-4, F07A11.4, Y102A11A.3, aagr-2, cest-32, dct-6, F54D1.6, F22E12.1, inx-16, nkb-3, gcp-2.1, K09E9.1, nep-22, ogdh-1, ctsa-2, dapk-1, maph-1.1, kola-3, sma-4, ampd-1, ace-2, sulp-7, fut-8, ncs-2,
haf-9, smp-2, C12D12.1, hir-1, bcat-1, Y37D8A.2, R07C12.2, cest-26, lev-11, klp-4, tpi-1, nep-17, T02C5.1, K02D10.1, pqn-22, ptr-14, zmp-4, zipt-2.1, lfe-2, eat-6, lys-8, alh-8, irg-7, catp-1, fbl-1,
dsc-4, pqn-92, rskn-2, gtl-1, azin-1, trak-1, haf-4, tre-3, mrp-1, kcc-2, R07E3.1, pmp-4, B0303.11, gon-1, ptr-24, fshr-1, unc-82, Y47G6A.5, nhx-4, pmt-1, gba-1, sma-5, htrl-1, gei-1, adt-2
